Organism: Homo sapiens
Source: miEAA, miRBase Cluster precursor

microRNAs (2):
- hsa-mir-208b
- hsa-mir-208a

microRNA set: chr14 23388596 23418063
